Organism: Drosophila melanogaster
Source: Gene Ontology annotations
Aspect: biological process
Evidence codes: IBA biological aspect of ancestor; IDA direct assay; IEA electronic annotation; IMP mutant phenotype

Genes annotated directly (5):
- Nup98-96 (Nucleoporin 98-96kD): involved in, IMP PMID:20144761
- Sec13 (Secretory 13): involved in, IMP PMID:20144761
- Ssb-c31a (Single stranded-binding protein c31A): involved in, IEA
- TfIIA-L (Transcription factor IIA L): involved in, IDA PMID:7958898
- TfIIA-S (Transcription-factor-IIA-S): involved in, IDA PMID:7958898

Genes annotated directly: involved in, IBA (4):
- MED16 (Mediator complex subunit 16)
- MED18 (Mediator complex subunit 18)
- MED24 (Mediator complex subunit 24)
- MED7 (Mediator complex subunit 7)

Complexes and other annotated entities (1):
- General transcription factor complex TFIIA, TfIIA-S variant: involved in, IDA PMID:7958898

Further genes annotated to more specific terms (2):
Rpt4, Rpt4R

GO term: positive regulation of transcription initiation by RNA polymerase II
Any process that increases the rate, frequency or extent of a process involved in starting transcription from an RNA polymerase II promoter.
Identifier: GO:0060261
Synonyms: positive regulation of transcription initiation from RNA polymerase II promoter
Parent terms: is a positive regulation of transcription by RNA polymerase II; is a regulation of transcription initiation by RNA polymerase II; is a positive regulation of DNA-templated transcription initiation
Regulates: positively regulates transcription initiation at RNA polymerase II promoter
Child terms with annotated genes: positive regulation of RNA polymerase II transcription preinitiation complex assembly (3)
